RNF126
Homo sapiens, miEAA, NPInter mature

microRNAs (18):
- hsa-miR-103a-2-5p
- hsa-miR-15b-5p
- hsa-miR-16-1-3p
- hsa-miR-184
- hsa-miR-195-3p
- hsa-miR-22-3p
- hsa-miR-299-3p
- hsa-miR-3184-3p
- hsa-miR-328-3p
- hsa-miR-370-3p
- hsa-miR-423-5p
- hsa-miR-424-5p
- hsa-miR-497-3p
- hsa-miR-503-3p
- hsa-miR-520d-5p
- hsa-miR-615-3p
- hsa-miR-760
- hsa-miR-877-3p
